elastic fiber assembly
Gallus gallus, Gene Ontology annotations

Assembly of the extracellular matrix fibers that enables the matrix to recoil after transient stretching.

Identifier: GO:0048251
Synonyms: elastic fibre assembly; elastin fiber assembly; elastin fibre assembly
Parent terms: is a extracellular matrix assembly; is a supramolecular fiber organization
Aspect: biological process
Evidence codes: IEA electronic annotation; ISS sequence or structural similarity

Genes annotated directly (3):
- MYH11 (myosin, heavy chain 11, smooth muscle): involved in, IEA; ISS
- FBN1 (fibrillin 1): involved in, IEA
- FBLN5 (fibulin 5): involved in, IEA
